# TGFBR2

Organism: Homo sapiens
Source: Enrichr library BioPlex 2017
Set type: proteins that physically interact with the named protein or belong to its complex
Resource: http://bioplex.hms.harvard.edu/

Genes (24):
PKN2, CDC6, RELT, FMN2, RAB6B, ERBB2, BMPR1A, NDFIP1, MFAP3, MARCHF7, PIK3R2, PIK3R3, PLEKHH3, PIK3CB, LRP10, MYADM, JAK1, PTPRS, PIK3R1, SBF1, DENND6A, ACVR2B, PKN3, FGFR1
